# CEBPB (CCAAT enhancer binding protein beta)

Organism: Homo sapiens
Source: ChEA3 tissue library, upper GI
Content: genes co-expressed with the factor in samples of this tissue

Co-expressed genes (300):
AC009091.1 CTB-60B18.23 MNDA TRPC5 EBI3 MS4A6E KCNK13 RP3-341D10.1 TCP1P1 SRMS RPL12P31 AF228730.13 RPL30P7 RP11-147K6.1 SOX5P1 MTCO1P28 CD74 DCANP1 RP11-501M7.1 C3AR1 TPT1P10 RPS7P12 CTD-2396E7.7 PKD1L2 TIPE2
HLA-DRA AOAH GPBAR1 C1QB RPL21P67 MAP3K8 C1QC HLA-DRB4 NUTM1 HLA-DPA1 AC068657.2 RGS1 TAGAP LGMN C1QA CD300A CYBB TTLL13 MS4A7 FTLP2 RPL12P41 RP11-24H1.1 SRGN LILRB5 TLR4
LACC1 MRPS30 RGS2 LCP2 RUBCNL HLA-DRB3 RP11-43D4.2 AIF1 CTB-47B8.5 C19orf84 CCR2 SAMSN1 CCR1 PTPRC LAGE3P1 RPS12P23 DPEP2 RBBP6 DOK2 SIGLEC7 CEBPA HLA-DRB1 FTL CD33 CD200R1
SPNS3 NPL SAT1 RPL21P107 GIMAP5 CXCL16 EEF1A1P8 CD163L1 BAG3 NFKB1 PFKFB3 STAB1 CITED4 ADAP2 MAFB NCF2 GCC1 WBP1L MS4A4A BMS1P16 LAIR1 MERTK IL3RA CST3 WAS
CSF2RA CARD16 TNFRSF1B GRM1 MPEG1 PLD4 RNASE10 MOGAT1 RPL10AP2 HLA-DMB RP11-15J10.1 CMKLR1 SIGLEC9 FCER1G F13A1 HLA-DQB1 TNFRSF4 HLA-DMA HSPB1 SESN1 RNASE6 IL10RA TYROBP SPI1 CXCL8
CXCL10 LRRC25 CD14 TAF4 PREX1 GADD45A ZNF603P SELL NCF4 ABHD8 NAIP TRIM34 IER5 PPIAL4F PTPN6 EPB41L3 PDE4A CSF1R GLIPR1 MAF SPSB2 SMAP2 VSIG4 JAML GPR183
ETS2 CHI3L2 U47924.6 CXCR4 BCL7B NT5C3AP1 GPR34 AC091492.2 SHE BID EFHD2 RPL23P10 ITGAM GIMAP1 RP11-685B14.1 TLR6 NKRF NINJ1 NINJ2 CHMP7 GRAPL ICOSLG CD53 FRG1BP AC017080.1
NR1H3 ALAS1 CHRNG RP11-480N24.4 LAPTM5 DNAJA4 RPL21P120 NAT1 CEBPD CASP1 VSIR CYBC1 SPG21 TIMM10B RIN3 FYB1 GHDC FOXN2 HRH2 DNAJA1 PTPN23 OTULINL TPT1 SH3TC1 STXBP2
LST1 MB21D2 POU2F2 XAB2 GS1-184P14.2 MTHFD2 RP11-365H23.1 GGT7 RPL37P2 TNFRSF10D NFE2L3 HSP90AA1 SLC40A1 TGFBI RPL21P18 RPS11P6 AC006445.7 INPP5E ADAM1B CLIC2 CD86 AC092570.3 TFEC CELA3B DENND3
SH3KBP1 CXCL3 RP11-34P13.15 MRPL18 CD44 CD4 TPCN2 PLEK FOLR2 N4BP2L1 FTH1 GNG7 TFE3 RP11-159F24.2 SLC33A2 FAH ACSM2B HCLS1 IRF8 CTD-2086L14.1 CTD-2036J7.1 CD163 HSPA6 HERPUD1 MMP19
IFITM1 HCK AHRR GK WWP1 BMF MTFP1 GNS TTYH2 ZNF217 RP1-278E11.3 MS4A6A GALT SLC25A33 ARRDC2 PARVG RP11-466F5.9 ABCC10 ZSCAN29 WNT9B TRABD RPL22P11 PPIAP13 PIP4P1 NXT2
BST2 KLF2 TRIB3 GMFG HPCAL1 ST3GAL1 ATF3 SHOX2 GRINA PRDM9 RP11-290L7.3 RPL5P6 RPL14P3 SLC16A12 CDK9 PHKB EDEM1 AANAT KLF3 HLA-DPB1 PEDS1-UBE2V1 RPL30P3 SELENOP RPL17P3 AC079834.1
